LINC00674
Homo sapiens, miEAA, NPInter precursor

microRNAs (7):
- hsa-mir-206
- hsa-mir-30c-1
- hsa-mir-448
- hsa-mir-6807
- hsa-mir-216b
- hsa-mir-150
- hsa-mir-29c
